# ZNF467 (zinc finger protein 467)

Organism: Homo sapiens
Source: ChEA3 tissue library, retina
Content: genes co-expressed with the factor in samples of this tissue

Co-expressed genes (300):
RTBDN, GNG13, ZNF385A, RDH8, TRAC, PRRT1, PCSK1N, DRD4, SNCB, SAXO5, LIN7B, RTP5, RAB3A, NR1D1, FEV, STXBP1, AMACR, ESPN, GRINA, MARCHF9, CALY, CPNE6, C1QL2, MTATP6P1, C19orf81,
SLC17A7, CDK5R2, ABCG4, TMEM138, USP2, NAT16, TAFA3, NRTN, TPBGL, MT1F, WNK2, RASGRF1, SP2, ESRRB, MT3, IFI27L2, ANKRD33, CFC1, HCN1, ARL3, BRD3OS, RTN4RL1, YPEL3, TMEM108, SMIM29,
STAC2, SLC32A1, INAFM1, ZER1, MAP4K1, ANKRD34A, OR13J1, GNAO1, SMIM45, DTNBP1, MYL4, CHCHD10, CFAP77, IDI2, FAM120B, SYN1, HSPB6, GNAZ, CIPC, CDR1, ATP6V0A1, LBHD1, ADRB1, PLEKHB1, MEF2D,
VAMP2, WDTC1, ACHE, ABHD8, TUSC2, CX3CL1, TRAJ49, C1orf122, DUSP8, RP11-169I9.2, ROGDI, RCAN2, C1QL1, UBE2QL1, SPAG7, SPINK4, ATP6V0B, ASB8, KAT5, ATP6V0C, SLC45A1, TCEAL6, RAB4B, KCNJ10, B4GAT1,
REEP6, TMEM59L, PCBP3, LRTM1, ZFR2, VDAC1, GABRR1, CDIP1, SPACA9, ASPDH, HPCA, LCMT2, SYNDIG1L, COX7A1, TLCD3B, CNRIP1, RP11-291L22.9, BICRAL, RIPOR1, TSPAN7, DSCAML1, SLC6A1, NRN1L, HIRIP3, PEBP4,
PDE6G, CLMB, TRBC2, VOPP1, SUSD6, POU6F1, BACC1, PACSIN1, GAREM1, SLC25A4, TOB2, MAP1LC3A, PRIMA1, RDH12, CLCNKA, PINK1, BBOF1, OPN1LW, CLIP3, TMCC2, CABP1, IQSEC1, AMIGO1, GABARAPL2, RP11-624J6.2,
CCDC136, PTPRN, FBXL15, KLC2, RETREG3, SLC6A9, LDOC1, VAX2, DRD2, STX1B, SLN, FAIM2, MT1G, BORCS6, KCNIP2, SPEF1, ATP5PF, PVALB, CHRNA2, SGIP1, PHYHIP, DBP, TPRG1L, COPS9, GP1BB,
AANAT, MAPK8IP2, EIF4E1B, SLC24A2, KAT7, PITPNM2, R3HDM2, SLC25A22, LRRC24, CAMK2N2, TRAJ35, SMIM24, TCEA2, UNC5A, AGT, OPN1SW, BID, GPX3, CNNM1, TOM1L2, COX5B, IFI6, HIPK2, NCDN, TMEM25,
DYNLRB1, SNAP91, SYNGR3, SMAP2, CAMK1D, STK35, TLE5, KLF16, CABP4, CEND1, ATP5IF1, SLC38A3, HCST, SDR39U1, GUCA1C, GORASP2, C2CD2, SH3GL2, PIP4P1, CYGB, NUDC, INPP5J, F8A1, SMDT1, PCP4,
RASL10B, FBXW4, BSCL2, COBLL1, TMEM221, GOLGA2P1, HCN2, BCAN, POLE4, TTLL5, RERE, LHPP, GPR158, OCEL1, TRNP1, PPP1R3F, BHLHE41, ZNF362, MAK, DHPS, CCDC12, GLS2, UQCRQ, SCAMP5, GRTP1,
VIP, SNPH, ARR3, COX17, GRM1, KDF1, GRIN1, GSC2, APOO, MADD, PAQR4, SYNGR1, TSHZ1, TMEM175, DNAJC28, ARID5A, CBX4, AC243587.1, HMGN2P5, YJU2, ENO2, PLCD4, PPP1R7, CAMTA1, MXRA7,
OSBP2, WBP2, PIERCE1, DDRGK1, MESP1, RAP1GAP, ALPL, ABHD6, PANX2, FAM222A, SYN2, ZFYVE28, FAM193A, ENHO, TCEAL3, EPHB6, POM121, NOL4L, ATP1B2, GOT1, DHRS11, LGALSL, NEURL1, UBE2M, PCSK2
